Breast hypertrophy
Homo sapiens, Human Phenotype Ontology gene annotations

The presence of hypertrophy of the breast.

Identifier: HP:0010313
Synonyms: Breast enlargement; Breasts enlarged; Gigantomastia; Hypertrophy of the breasts; Large breast; Macromastia
Parent terms: is a Abnormal breast morphology

Genes with this phenotype in their diseases (1):
- CYP19A1 (cytochrome P450 family 19 subfamily A member 1): Aromatase excess syndrome (ORPHA:178345, occasional)
